GO term: platelet activation
Species: Xenopus tropicalis
Database: Gene Ontology annotations
Description: A series of progressive, overlapping events triggered by exposure of the platelets to subendothelial tissue. These events include shape change, adhesiveness, aggregation, and release reactions. When carried through to completion, these events lead to the formation of a stable hemostatic plug.
Identifier: GO:0030168
Synonyms: blood coagulation, platelet activation
Parent terms: is a cell activation; part of blood coagulation
Child terms with annotated genes: platelet aggregation (7)
Aspect: biological process
Evidence codes: IBA biological aspect of ancestor; IEA electronic annotation

Genes annotated directly (2):
- axl (AXL receptor tyrosine kinase): involved in, IBA
- f2 (coagulation factor II, thrombin): involved in, IBA

Genes annotated directly: acts upstream of or within, IEA (8):
- adra2c (adrenoceptor alpha 2C)
- cd40lg (CD40 ligand (TNF superfamily, member 5, hyper-IgM syndrome))
- f2rl3 (F2R like thrombin or trypsin receptor 3)
- fga (fibrinogen alpha chain)
- fgb (fibrinogen beta chain)
- fgg (fibrinogen gamma chain)
- LOC101730283 (fibrinogen alpha chain)
- p2ry1 (purinergic receptor P2Y, G-protein coupled, 1)

Further genes annotated to more specific terms (4):
itgb3, fgl1a, fgl1b, fermt3
